gga-miR-1791-3p
Gallus gallus, miRDB v6.0

Method: targets predicted by MirTarget, scored from 50 to 100; a score above 80 is most likely real

Predicted targets, score 80 to 90 (5):
- FAM81A (family with sequence similarity 81 member A)
- FBXO18 (F-box protein, helicase, 18)
- GPR22 (G protein-coupled receptor 22)
- MAVS (mitochondrial antiviral signaling protein)
- SLC39A8 (solute carrier family 39 member 8)

Predicted targets, score 90 to 100 (1):
TRAPPC10

Transcript models since retired from RefSeq, score 80 or more (4):
XM_015278922, XM_015283532, XM_015283583, XM_015283696
